# ICD10:G23

Organism: Homo sapiens
Source: DISEASES (Jensen lab), knowledge channel; confidence from 1 to 5

Genes annotated directly (2):
- PANK2 (pantothenate kinase 2): confidence 5, MedlinePlus
- MAPT (microtubule associated protein tau): confidence 5, MedlinePlus
